Curated Gene Ontology annotations of one organism
Evidence codes: ISS sequence or structural similarity

extracellular region (cellular component, GO:0005576)
- PPY (Pancreatic polypeptide): located in, ISS

Organism: Equus przewalskii
